Organism: Candida tropicalis MYA-3404
Source: Gene Ontology annotations
Aspect: biological process
Evidence codes: IEA electronic annotation

Genes annotated directly: acts upstream of or within, IEA (4):
- IPK1 (inositol pentakisphosphate 2-kinase)
- ATG1 (serine/threonine protein kinase)
- AFL1 (inositol polyphosphate kinase)
- KCS1 (inositol polyphosphate kinase)

GO term: positive regulation of autophagy
Any process that activates, maintains or increases the rate of autophagy. Autophagy is the process in which cells digest parts of their own cytoplasm.
Identifier: GO:0010508
Parent terms: is a positive regulation of catabolic process; is a regulation of autophagy
Regulates: positively regulates autophagy
